Organism: Mus musculus
Source: miEAA, miRWalk GO mature

microRNAs (2):
- mmu-miR-124-3p
- mmu-miR-7b-5p

microRNA set: GO0019843 rrna binding
